Organism: Homo sapiens
Source: Harmonizome dataset COMPARTMENTS Text-mining Protein Localization Evidence Scores
Set type: cellular component
Association: protein-cellular component associations from automated text-mining of biomedical literature
Measurement: association by text-mining

Genes (13):
- BTG1 (BTG anti-proliferation factor 1)
- CHAF1A (chromatin assembly factor 1 subunit A)
- CNOT7 (CCR4-NOT transcription complex subunit 7)
- CNOT8 (CCR4-NOT transcription complex subunit 8)
- PIF1 (PIF1 5'-to-3' DNA helicase)
- PCLAF (PCNA clamp associated factor)
- RAD52 (RAD52 DNA repair protein)
- RAD50 (RAD50 double strand break repair protein)
- CDK1 (cyclin dependent kinase 1)
- H2AC20 (H2A clustered histone 20)
- H2AC19 (H2A clustered histone 19)
- H2AC18 (H2A clustered histone 18)
- CCND1 (cyclin D1)

Gene set: rcaf complex
A protein complex that facilitates the assembly of nucleosomes on to newly synthesized DNA. In Drosophila, the complex comprises ASF1 and histones H3 and H4. (Gene Ontology, GO_0035059)
